# E_z_

Organism: Drosophila melanogaster
Source: ChIP-Atlas target genes
Method: ChIP-seq peaks within 1 kb of the transcription start site, averaged over public experiments; at most 1,000 genes are listed

Genes ranked by mean peak score (1000):
ORY, Dfd, rib, grn, lbe, jing, TER94, Eip63E, unc-4, lectin-28C, CG14535, cad, eyg, CG33170, CG33169, CG8861, vg, Vsx2, Rtnl1, Polr2F, L, abd-A, caup, ap, tun,
elB, Tm1, CG15279, ems, Vsx1, inv, otp, sowah, noc, unc, CG15445, disco-r, oc, ro, T48, pum, mor, Hel89B, Dr, CG18011, Eip75B, santa-maria, E5, CG8249, opa,
Ptx1, wg, TTLL4A, bi, PAN3, mtgo, Sema1b, shps, CG4927, Sox21b, Pu, rno, mri, Der-1, nub, cnc, Dolk, CG4286, Cpr, C15, CG9171, lilli, Socs36E, CG17681, so,
CG6966, exex, Vha68-2, SNF4Agamma, CG3009, Hnf4, H15, mid, lbl, CG32196, pigs, Doc2, beat-Ia, CG17544, CG42788, disco, btd, D, dachs, en, CG5910, CG9436, sdt, salm, CG30015, CheA29a,
Rubicon, mtd, CheB93b, Reg-5, toc, vvl, Lim1, InR, Galphaq, CG45086, Rbp1-like, Eglp4, Doc1, Myo31DF, CG6094, Dll, tin, MP1, CG31279, lola, Abd-B, tmod, spi, zpg, Rexo5,
Hsp70Ba, kn, Ugt316A1, Sfxn2, CG7120, tup, Gug, CG6983, knrl, CG33453, Tb, Mekk1, CG43711, Ufd1, NaPi-III, yin, CG2930, bbg, trh, AcCoAS, srp, wake, CG34253, Doc3, spg,
Apc, CG42340, CG3918, shot, pnr, CG14990, loco, lace, Scr, KP78b, KP78a, Rgl, Tlk, CG16964, pirk, Dpm3, mirr, HmgZ, mew, Argk1, Poxm, gsb, CG15742, sr, CG30338,
CG1902, apt, Plp, CG11883, smg, CG5087, pan, bcd, CG2747, toy, CG9175, Tpr2, RabGGTa, CG13917, PAN2, AIMP1, HGTX, emc, bab2, sty, grh, CG3407, DIP-epsilon, CG13982, CheB93a,
CG31809, csw, SoxN, lab, hth, CG31798, sick, CG6465, corto, cindr, ss, Fntb, PolrMT, CG14339, CG31915, Rabex-5, Or71a, Hers, CG11629, CG43246, Mpcp2, slp1, Atpalpha, CG8675, Ir48b,
HP1D3csd, Galphai, MFS10, Pde8, Zmynd8, Rala, mRpL11, HtrA2, Nsf2, klar, Gsc, cpo, RpS4, CG15025, CG9674, pdm3, dve, Septin4, CG4678, Tektin-C, Optix, galectin, CG14304, SP1173, CG31522,
mura, cu, tey, CG9932, ftz-f1, IP3K1, ara, px, RnpS1, Shmt, CG3726, BNIP3, salr, fkh, alpha-Man-Ia, Mpc1, CG42613, ush, pb, Drgx, Vha13, Nup58, ced-6, GstE12, RasGAP1,
Ntan1, CG13285, scrib, sens-2, dac, Eip74EF, LysB, bnl, caps, Snoo, CG9331, CG2993, plum, Ulp1, shn, ey, Hml, eIF4E1, N, Csp, CG11523, nudC, CG7231, yuri, spir,
sgll, LanB2, Glyp, Su(z)2, CG5767, Ziz, CG34005, sgg, zfh2, Camta, Arp2, Gdap2, Tsen15, CG3764, Rbp9, LpR2, Mbs, nemy, mlt, eRF1, ttk, klu, Ih, CG10602, nebu,
CG6040, Vha55, Snx3, eya, mub, CG6073, Jupiter, unpg, unc-5, fray, mRpL13, CG1146, dco, RpL30, tai, retn, CG6006, MtnA, CG8500, snRNP-U1-70K, aralar1, Sar1, ast, S, CG4259,
gish, Svil, Ssadh, Diap1, Pp2B-14D, Charon, CG4887, CG3358, Esyt2, PGRP-LF, CG42674, CG2059, CG1677, Rac2, psq, sordd1, sordd2, CG15602, CG11362, Eaf, Dronc, CG6685, His4:CG33909, His4:CG33905, His4:CG33903,
His4:CG33901, His4:CG33889, His4:CG33887, His4:CG33885, His4:CG33883, His4:CG31611, Toll-7, robo2, TfIIS, EcR, tsh, TfAP-2, wit, Rnb, Drice, Pcyt1, CG32313, fz, Trc8, CG7530, Bcat, Ets21C, kay, CG34130, Tpst,
CG46311, Hr39, Unc-115a, ps, Src42A, bs, Men-b, CG6051, pico, CG31626, Exn, Dscam1, D19B, CG43293, odd, Dlg5, CG4970, drm, CG15093, CheB38c, Hsp60A, B-H1, Mob2, ec, Trf2,
Abl, cic, mIF2, Mur11Da, CG12054, dsx, ATPsynC, Lac, 18w, rho, CrebB, Rab30, Caper, CG8204, trx, CG14892, RpL23A, Dora, vas, solo, CG32107, mld, jim, CG5953, Gycalpha99B,
RpL7, Ripalpha, svp, CG32638, CG15717, IM18, CG10332, OdsH, CG10038, AGO2, CecC, bol, Cox11, Nup205, CG13506, hay, CG42535, CG34001, Sox102F, RpS28a, Mgat2, Axn, esg, chinmo, RanBPM,
gsb-n, Pfdn5, beta-Man, His3:CG33866, His3:CG33863, His3:CG33860, His3:CG33857, His3:CG33854, His3:CG33851, His3:CG33848, His3:CG33845, His3:CG33842, His3:CG33839, His3:CG33836, His3:CG33833, His3:CG33815, His3:CG33812, His3:CG33809, His3:CG33806, His3:CG33803, His3:CG31613, robo1, Pdp1, Gpdh1, His2A:CG33808,
rgn, Pomp, fd96Cb, Eglp1, CG43209, rpr, CG43448, CG7227, fd102C, FER, aqz, Rho1, GstD1, fng, ben, CG17721, Sirup, CG17834, sob, Lmpt, step, CG7582, CG10903, Obp28a, raw,
CG6333, bark, CG5386, Traf4, jvl, Msp300, Kdm2, ImpE3, Oatp74D, Arfip, CG3703, CG42536, His3:CG33830, His3:CG33827, His3:CG33824, His3:CG33821, His3:CG33818, PNUTS, Polr2K, Akt, wnd, Sec61alpha, Pka-C1, Indy, Awh,
Reck, dpr2, hoip, scramb1, Ppcs, Hr3, His2B:CG33910, His2B:CG33902, CG1090, mab-21, nrv1, Bx, RpS7, Pfrx, bun, Best1, Tet, cv-2, CG42560, CG42559, mnb, pyr, mfr, Tsp66E, His2B:CG33868,
Sfp26Ad, CG11050, tara, CG31637, mam, CG12768, Pits, Edg84A, Glut4EF, Pde11, His2A:CG33829, His2A:CG33826, His2A:CG33823, His2A:CG33820, His2A:CG33817, His2A:CG33814, His2A:CG31618, CG34164, Tpi, CG10939, aop, scyl, Sox14, CG31038, LanA,
RpL7-like, JhI-21, CG1142, CG46321, Fib, CG3085, brk, Ilp5, Psc, His2B:CG33908, His2B:CG33906, His2B:CG33900, His2B:CG33888, His2B:CG33886, His2B:CG33884, His2B:CG33880, His2B:CG33878, His2B:CG33870, Wdr62, MYPT-75D, Gdh, RhoGAP18B, His2B:CG33904, His2B:CG33898, His2B:CG33896,
His2B:CG33894, His2B:CG33892, His2B:CG33890, Spn27A, CG34310, Eip78C, alt, numb, NUCB1, CG42673, CG11122, Daxx, ptc, mthl5, alpha-Catr, CG16787, CG11141, CG11127, CG7655, Sp1, Dhpr, jumu, eve, Tret1-1, Snx27,
Syx17, THADA, skd, gukh, Mhcl, CG12290, CG32369, kug, Atet, Fhos, Fmr1, dally, Shrm, CG3961, tou, CG5674, msi, Gpo1, dnc, CG10011, Anp, dl, daw, CG8635, BTBD9,
Atg8a, CG8306, rdx, fru, qless, mRpL32, Cipc, nrv2, Axs, chrb, erm, MFS3, COX7AL2, osa, glob1, CLIP-190, zormin, CG6424, CG46315, pk, snRNP-U1-C, Spn, CG43693, CG7694, Dic1,
Ten-m, mtTFB1, Ccdc56, CG11658, CG17746, Dmtn, Nadk1a, ana, kdn, Ten-a, Elp6, CAP, CG43290, tkv, vari, His2B:CG17949, Ste12DOR, jar, pyd, for, Syn2, CG6023, CG43248, E(spl)m3-HLH, Inx2,
jdp, pnt, CG8155, Arf6, Ald1, Faf2, Idh, CG10600, raskol, KrT95D, IntS6, Rtel1, RpL26, Timp, Cad86C, Tfb5, CG31917, milt, CG13896, Mettl3, CG8366, alpha-Est1, His2A:CG33865, His2A:CG33862, His2A:CG33850,
His2A:CG33847, His2A:CG33844, His2A:CG33841, His2A:CG33838, His2A:CG33835, His2A:CG33832, Pka-R2, tzn, pst, Sec63, CG3698, alph, Usp1, CG12828, tna, His2B:CG33876, His2B:CG33874, His2B:CG33872, RFeSP, CG30089, CG5292, cher, RpS11, vkg, Ptp99A,
Prosalpha2, Mmp2, Grip71, CG34459, RapGAP1, Syngr, CG30484, fz2, CG4278, blot, CG17068, Sin3A, CG13252, GstS1, E23, cact, bip1, inc, CG5455, CG6287, Rel, Mst85C, Agpat4, mthl1, SNRPG,
Rab10, Sesn, CG46429, Shab, cno, comm, Git, Elp2, hppy, CG3902, TP53INP, wor, omd, CD98hc, Uba1, sky, Hmx, RpS15, ics, CG33181, dome, Ubqn, Rack1, par-1, mts,
CG4267, spri, Taf1, Nmdmc, nuf, Spn42Da, Tsp42Ef, CG12818, CG32816, CG1354, croc, a, CG33557, Dna2, CG32264, sqz, CG3638, UQCR-Q, CG17264, CG17224, Ubi-p63E, Liprin-gamma, Mnn1, CG12128, Ssdp,
CG7985, NTPase, AGO1, simj, Mapmodulin, Men, Sarm, Bruce, Nelf-A, CG3337, flfl, Myd88, Obp99b, Mrp4, Cortactin, Irk1, dmpd, CG11737, pes, dikar, CG42663, Cdep, Nedd4, kek1, rn,
teq, CG5290, Sam-S, Col4a1, Sfxn1-3, smash, Rbfox1, CG6592, gem, Lpin, CG46319, Akap200, mthl10, Fas3, CG5151, Maf1, Mef2, zfh1, jigr1, bin, Con, gro, Baldspot, Hph, CG4496,
tws, slp2, siz, CG17698, CG4942, Pdk1, egl, CG13560, Tsp42Ed, CG3164, PGRP-LA, Kank, RpL11, Cph, ITP, vig, Diap2, rau, CASK, Roc2, Buffy, dock, CG3862, p47, Tep4,
Sec24CD, CG14762, CG32486, gpp, RpL22, Mtk, Leash, CG14696, lobo, Alh, stv, bug, RpL36A, Megf8, AnxB9, Tsp42Ee, CG32195, HDAC1, ScpX, CG17597, PH4alphaEFB, betaTub60D, RpL41, NaCP60E, Reg-2,
CG14253, fy, emb, Stat92E, CG31145, Ugt302C1, SPoCk, Naprt, fwd, CG7326, CG8036, Fie, pdm2, Meltrin, ck, cib, wrd, tio, ctrip, SCaMC, Pgant1, bru2, CG6154, RpS26, CG10365,
pAbp, Hsp110, CG9988, Phm, Pask, Naa40, CG18731, peb, CG46310, GstE11, CG17717, E(Pc), wun, Src64B, mgl, Fatp3, Rab26, Orp8, CG13907, Os-C, CG43867, Tdg, Pur-alpha, CG13088
